PISD (Homo sapiens): relations recorded in MSigDB transcription factor motif sets

PISD has its expression controlled by GTF2A1; GTF2A2; SP1; TCF3; ZEB1.